# uterus interstitial leiomyoma

Organism: Danio rerio
Source: Alliance of Genome Resources disease annotations
Evidence codes: IEA electronic annotation

An uterine fibroid that is located within the myometrium.

Associated genes (1):
- bcl2l1 (BCL2 like 1): marker via orthology, IEA based on BCL2L1 (Hsa)

Identifier: DOID:13955
Synonyms: intramural leiomyoma of uterus
Parent terms: is a uterine fibroid
